# CDC42BPA (CDC42 binding protein kinase alpha)

Organism: Homo sapiens
Source: KEA3, ARCHS4.coexp library
Content: genes co-expressed with the kinase across public RNA-seq samples

Co-expressed genes (300):
ABCA5, ADGRB3, ADNP, AEBP2, AHI1, AKAIN1, AKAP11, AKAP9, AKT3, ANK2, ANKRD36, ANKRD40, ANO5, APC, ARFGEF3, ARHGAP1, ARHGAP21, ARHGAP32, ARHGAP5, ARHGEF12, ARID1B, ARID2, ASH1L, ASXL3, ATP9A,
ATRX, AXL, BACE1, BAG4, BLTP1, BTBD8, CACNB2, CACUL1, CADPS, CAMK2D, CAMSAP2, CAPZA1, CARMIL1, CBR4, CCDC144A, CCDC88A, CEP126, CHD9, CHGB, CHP1, CKAP5, CLOCK, CNTN1, CNTN4, CPE,
CPEB4, CPNE8, CSNK1A1, CTTN, CYP46A1, DAAM1, DCUN1D4, DDAH1, DLG1, DLG2, DNAJC16, DNAJC3, DOCK1, DPYSL2, DST, DYNC2H1, DZIP1, DZIP3, EDEM3, EEA1, EHBP1, EIF4E, EIF4G3, ELL2, ENAH,
ENPP2, ERC1, ERO1B, ETNK1, FAM114A1, FAM171B, FAM76A, FAP, FER, FGF12, FGF14, FKBP9, FMN2, FMNL2, FNIP1, GCG, GLS, GOLGA4, GOLGB1, GOLIM4, HECTD1, HLTF, INO80D, INTU, ISL1,
KALRN, KANSL1L, KCNAB1, KCNMA1, KCNMB2, KIAA0232, KIAA0319, KIAA1549L, KIDINS220, KIF21A, KLHL42, KMT2C, KPNA6, LCLAT1, LIMCH1, LIN7C, LNPK, LRP11, LRP1B, LRP6, LSM12, LYSMD1, MACF1, MAGEE1, MAGI2,
MAGI3, MAP1B, MAP2, MAP7D2, MAPK10, MAPK1IP1L, MARCKS, MBNL2, MCOLN3, MGA, MIER1, MIPOL1, MKLN1, MMP16, MOB1B, MORF4L1, MPDZ, MTMR7, MYT1L, N4BP2L2, NAA20, NBEA, NCKAP1, NF1, NFIA,
NHSL1, NT5DC3, NUDT3, OCLN, PAFAH1B2, PAK3, PALS2, PAM, PAPSS2, PARM1, PCLO, PCM1, PCSK2, PDS5B, PDZD8, PER2, PFKFB2, PGM3, PHACTR2, PIK3C2A, PJA2, PLCB1, PNMA2, PNPO, POGZ,
PPFIBP1, PPP1CB, PPP1R9A, PPP6R3, PREPL, PRICKLE2, PSD3, PTEN, PTK2, PTPRG, R3HDM2, RAB21, RAB22A, RAB3B, RAB3C, RALGAPA1, RANBP17, RAP1GDS1, RDX, REEP3, REV3L, RGPD5, RGPD6, RGS4, RIMS2,
RIN2, RNF217, ROCK2, RPAP2, RRAGD, RTN4, RUFY3, RUNX1T1, SAMD12, SAMD8, SAR1A, SAR1B, SBNO1, SCG2, SCG3, SCG5, SCGN, SCN2A, SCN8A, SEC22B, SEC31A, SGCB, SGCE, SHTN1, SKIC3,
SLC25A27, SLC2A13, SLC30A7, SLC30A8, SLC39A9, SLC4A10, SLX4IP, SMAD2, SNAP91, SNX13, SPIRE1, SPTBN1, SRGAP2B, SRGAP2C, SRPRB, SRSF6, SSR1, SSX2IP, ST8SIA3, STRN3, STXBP5, SUGT1, SYNC, SYNJ2BP, TANC2,
TAOK1, TBC1D24, TBL1XR1, TEAD1, TENT5A, TEX15, TFPI, THAP5, THRAP3, THUMPD1, TJP1, TLK1, TM4SF4, TMED4, TMEM209, TMEM263, TMEM33, TMTC3, TOR1AIP2, TP53BP1, TRIM2, TRIP11, TSPYL1, TSPYL5, TTC3,
TTLL7, TTR, TULP4, TXLNA, UBA6, UBE4A, UBR3, UGGT2, UNC79, UNC80, USP22, USP31, USP34, VPS13A, WASF3, WDFY3, WSB2, ZBTB41, ZDHHC2, ZDHHC21, ZNF252P, ZNF451, ZNF483, ZNF518A, ZNF518B
